Codependency
Homo sapiens, Enrichr library DisGeNET

Set type: genes associated with a disease
Resource: https://www.disgenet.org

Genes (15):
BCL2, ERBB2, ESR1, FLVCR2, HTR1A, IPO11, MCL1, PABPC1, PDGFC, PDGFRA, PDYN, RPS6KA3, S100B, SOSTDC1, TIA1
